# self proteolysis (GO:0097264)

Organism: Mus musculus
Source: miEAA, GO Annotations indirect mature

microRNAs (46):
mmu-miR-1187, mmu-miR-1198-5p, mmu-miR-126a-5p, mmu-miR-129-1-3p, mmu-miR-129-2-3p, mmu-miR-136-5p, mmu-miR-17-5p, mmu-miR-1896, mmu-miR-1912-3p, mmu-miR-1b-5p, mmu-miR-210-3p, mmu-miR-297a-5p, mmu-miR-297b-3p, mmu-miR-297b-5p, mmu-miR-297c-5p, mmu-miR-3095-5p, mmu-miR-30e-5p, mmu-miR-344d-3p, mmu-miR-344e-3p, mmu-miR-3471, mmu-miR-381-3p, mmu-miR-410-3p, mmu-miR-425-5p, mmu-miR-434-3p, mmu-miR-466a-3p,
mmu-miR-466a-5p, mmu-miR-466b-3p, mmu-miR-466c-3p, mmu-miR-466d-3p, mmu-miR-466d-5p, mmu-miR-466e-3p, mmu-miR-466e-5p, mmu-miR-466i-5p, mmu-miR-466k, mmu-miR-466l-5p, mmu-miR-466m-3p, mmu-miR-466o-3p, mmu-miR-466p-3p, mmu-miR-466p-5p, mmu-miR-467g, mmu-miR-511-3p, mmu-miR-5119, mmu-miR-539-3p, mmu-miR-669a-3-3p, mmu-miR-669a-3p, mmu-miR-669o-3p
